CRPPA (Homo sapiens): relations recorded in curated interaction databases

CRPPA interacts with CCT2 (IntAct/BioGRID) [PMID 30021884].